Organism: Rattus norvegicus
Source: Rat Genome Database, Mammalian Phenotype annotations

Genes whose perturbation gives this phenotype (2):
- Oprl1 (opioid related nociceptin receptor 1): PMID:21184763
- Nr3c1 (nuclear receptor subfamily 3, group C, member 1): PMID:31329100

Phenotype: increased coping response
enhanced ability to respond productively to a stressful situation
Identifier: MP:0003063
Parent terms: is a abnormal coping response; is a decreased depression-related behavior
